Organism: Dictyostelium discoideum
Source: Gene Ontology annotations
Aspect: biological process
Evidence codes: IBA biological aspect of ancestor; IDA direct assay; IGI genetic interaction; IMP mutant phenotype

Genes annotated directly (16):
- cpnA (copine A): involved in, IDA PMID:31330887
- rac1A (Rho GTPase): involved in, IMP PMID:22302991; IBA
- svkA (STE20 family protein kinase): involved in, IMP PMID:9582328
- rapA (Ras GTPase): involved in, IMP (part of hyperosmotic response) PMID:12186953
- DDB_G0293920 (hypothetical protein): involved in, IMP PMID:33978708
- racB (Rho GTPase): acts upstream of or within, IMP PMID:12796292 | involved in, IBA
- xacA (RhoGAP domain-containing protein): acts upstream of or within, IMP (part of chemotaxis to cAMP) PMID:10805781
- gapA (IQGAP-related protein): acts upstream of or within, IMP PMID:21085675
- gacW (RhoGAP domain-containing protein): involved in, IMP PMID:35583107
- paxB (hypothetical protein): involved in, IMP PMID:21531871
- sodC (superoxide dismutase): acts upstream of or within, IMP PMID:18768936
- rac1B (Rho GTPase): acts upstream of or within, IMP (part of chemotaxis to cAMP) PMID:10805781 | involved in, IMP PMID:10962483; IBA
- docA (DOCK family protein): acts upstream of or within, IGI with docD PMID:19037099
- pldB (phospholipase D1): involved in, IMP PMID:21531871
- qkgA-2 (ROCO family protein kinase): acts upstream of or within, IMP PMID:21551065
- qkgA-1 (ROCO family protein kinase): acts upstream of or within, IMP PMID:21551065

Genes annotated directly: involved in, IBA (21):
- gacG (RhoGAP domain-containing protein)
- gemA (Ras-related GTPase)
- lst8 (WD40 repeat-containing protein)
- nat5 (N-acetyltransferase 5)
- rac1C (Rho GTPase)
- racA (Rho GTPase)
- racC (Rho GTPase)
- racD (Rho GTPase)
- racE (Rho GTPase)
- racF1 (Rho GTPase)
- racF2 (Rho GTPase)
- racG (Rho GTPase)
- racH (Rho GTPase)
- racI (Rho GTPase)
- racJ (Rho GTPase)
- racL (Rho GTPase)
- racM (Rho GTPase)
- racN (Rho GTPase)
- racO (Rho GTPase)
- racP (Rho GTPase)
- racQ (Rho GTPase)

Further genes annotated to more specific terms (81):
abpE-1, abpE-2, acpA, acpB, arcE, carmil, cnrN, coaA, corA, corB, ctxA, ctxB, dagA, DDB_G0268038, DDB_G0270132, DDB_G0270134, DDB_G0271812, DDB_G0272811, DDB_G0276117, DDB_G0276221, DDB_G0276791, DDB_G0277615, DDB_G0278629, DDB_G0282263, DDB_G0283827,
DDB_G0283837, DDB_G0285081, DDB_G0286003, DDB_G0286681, DDB_G0287875, DDB_G0288147, DDB_G0288529, DDB_G0288569, DDB_G0288977, DDB_G0290593, DDB_G0291009, DDB_G0291263, DDB_G0295683, DG1112, dlpA, elmoA, fam49, forG, forH, gefA, gefQ, glkA, gmfA, gnrA, gnrB,
gnrC, gpbA, grlL, gskA, gxcM, hd, hspc300, lrrA, mhcA, napA, nfaA, ngap, nhe1, pdeD, piaA, pirA, proA, proB, proC, rapgap1, rapgapB, rasB, scrA, sevA, tsuA,
twfA, vilA, vilB, vilC, vilD, wasA

GO term: regulation of actin cytoskeleton organization
Any process that modulates the frequency, rate or extent of the formation, arrangement of constituent parts, or disassembly of cytoskeletal structures comprising actin filaments and their associated proteins.
Identifier: GO:0032956
Synonyms: regulation of actin cytoskeleton organisation
Parent terms: is a regulation of actin filament-based process; is a regulation of cytoskeleton organization
Regulates: regulates actin cytoskeleton organization
Child terms with annotated genes: regulation of actin filament length (66); regulation of myosin II filament organization (17); regulation of actin filament organization (80)
